Disease: achromatopsia 7
Species: Mus musculus
Database: Rat Genome Database disease ontology annotations
Description: An achromatopsia that has material basis in homozygous or compound heterozygous mutation in the ATF6 gene on chromosome 1q23.
Identifier: DOID:0110009
Synonyms: ACHM7; ATF6-related condition; ATF6-RELATED DISORDERS
Parent terms: is a autosomal recessive disease; is a achromatopsia
Evidence codes: IAGP association of genotype and phenotype; ISO sequence orthology

Genes annotated directly (1):
- Atf6 (activating transcription factor 6): IAGP from MouseDO; ISO from OMIM; ISO from ClinVar PMID:25741868
